hsa-miR-4713-3p
Homo sapiens, Harmonizome dataset TargetScan Predicted Conserved microRNA Targets

Link: http://www.targetscan.org/cgi-bin/targetscan/vert_70/targetscan.cgi?mirg=hsa-miR-4713-3p
Set type: microRNA
Association: target gene-microRNA associations predicted using conserved miRNA seed sequences
Measurement: association by computational motif search

Genes (89):
RALY, LMO4, CCDC22, GALNT10, ZNF215, SMARCE1, HNRNPA0, ISOC2, HS3ST4, LMCD1, TSTD2, BAIAP2, MXD4, SLC12A6, RNF4, PTDSS1, STK35, ETS1, ZNF784, RALGPS2, GINS4, FNDC10, CFL1, EHD3, KIF2C,
SMC1A, LZTR1, SLC25A23, CORO2B, ENKUR, USP9X, FIGNL2, GNS, SLC25A44, DGKD, PALM2AKAP2, KLHL18, CCDC92, HP1BP3, ZNF526, ENTPD7, GLG1, MORN4, FLT1, ARAF, ATXN1L, NIPBL, PTBP1, HIP1, PGK1,
FXR1, PAK2, MKLN1, PTGR3, FYCO1, TFEC, MICOS10, PPT2, SRSF1, MARCKS, GXYLT1, FRMPD4, MYCL, EDN3, TPBGL, EMILIN3, JPH3, BRCA1, SHPK, BUB3, SP8, IER5L, TSPAN1, KDSR, POLR2F,
NECTIN1, ZNF24, GPR173, RBM33, NOVA1, KPNA6, SP7, GATAD2B, COX15, SENP1, POU3F1, EPHA7, TTC28, JADE2
